keratoconjunctivitis
Homo sapiens, Harmonizome dataset DISEASES Text-mining Gene-Disease Association Evidence Scores

Set type: disease
Association: gene-disease associations from automated text-mining of biomedical literature
Measurement: association by text-mining

Genes (335):
CHKB, TAC4, PDYN, PSENEN, TNF, RNASE3, LTF, JAG2, OSGEP, PPP1R12A, LYZ, LAGE3, CD4, CD79A, HSPG2, GJB6, S100A7, OPRM1, TLR4, IL1B, ICAM1, TARBP2, CCL17, NGF, IRAK4,
AIRE, BRD9, MMP9, VSIG4, CASP14, IL6, TP53RK, TGFB1, SLC35D2, TAC1, FLG, FN1, HMGB1, YRDC, IL1A, LYNX1, IVL, AQP5, STAB1, CD40, IFNA4, CD68, LORICRIN, SRCIN1, PADI1,
TLR3, TNFSF18, CMA1, VCAM1, HACD3, ADSL, TRIM21, ICAM3, TSLP, IRAK1BP1, RGPD1, TLR5, EDA, POMC, NBAS, HRC, SUMF2, CASP3, LACRT, RNASE2, DNTT, MED4, TIMP1, MUC5B, CCL2,
ITSN2, IL4, GOT1, AOAH, CXCL10, DGKQ, TLR2, EPX, PADI3, CCL22, CXCL8, ALB, MSR1, NPPB, GOT2, S100A9, PHIP, TLR9, CD274, MMP21, UACA, CCL11, IKBKB, KLF4, CHIA,
LSAMP, RANGAP1, FASLG, BPIFA2, TNPO3, PSIP1, E2F7, DSG3, RNASE7, SASH1, CD46, CXCL9, MARVELD2, MMP2, JAK2, RNASEH2A, HPX, EMC3, PRF1, SCARF1, VSX1, HBEGF, MYD88, SLC22A7, CCR5,
NR1H3, KDELR1, CCR3, STT3A, SPRR1B, F2RL1, PSEN2, CSF2, NELFCD, STAB2, HACL2, CD93, SCARB2, HLA-DRB1, CD40LG, CLC, LIPA, AREG, KRT14, CD36, HLA-C, CERK, DTNA, ARSI, KCP,
MAP3K8, ACKR1, MPO, TAMALIN, CD200, PRKACB, CCL8, WARS1, TARS2, CASD1, SCARB1, SACK1H, MAPK8, KRT10, S100A8, GPR135, MBD5, CCL20, DDX6, KCNAB2, KRT1, CDH1, MMP1, MMP8, CHRNA4,
IL10, TNC, SLC39A6, XDH, CYP2E1, GJB4, AQP3, CABIN1, FFAR4, DKK4, KDM6B, CCL7, TGM3, TANK, MMP13, FAM167A, RPLP0, MMP3, RANBP2, KERA, PRSS21, IL1R1, STAT3, CD86, CLEC3A,
LCN1, LDLR, TOLLIP, SYVN1, CUL2, CLEC2B, NBPF1, ARG1, TRPC4, SLCO1C1, SCGB2A1, IL17C, IKBKE, CCL13, GLDC, TWIST2, HDAC11, JUN, FGF2, CLEC10A, E2F6, IFNA1, ICA1, SLCO4A1, OGFR,
ADSS2, KRT12, CD1A, XPR1, IL2RA, TLR1, UCN, TNFAIP3, ABCA12, SOCS3, CXCL11, NPS, ADCY9, DCXR, IRF5, FABP7, GAS1, TIMP2, SLURP1, IL13, BANK1, CPVL, CD209, CORO1A, ZP3,
SHB, TTR, PNMA1, CARD8, PHLPP1, MMD, AMER1, IRF3, HIF3A, PDCD1LG2, IRAK3, MAPK14, PTGFR, TBX2, IFNA2, SRC, SIM2, CCNE1, BGN, NR0B1, SLC6A1, AP1M2, TACR1, AP2M1, FOXD3,
CSH1, MLX, CSH2, TAT, OR6B2, GRHL1, PLAUR, PRAME, CXCL1, OR10K1, SEBOX, ADCY2, CORT, FSCN3, CST3, SFTPB, FSCN2, CXCL2, TES, PLA2G1B, SSB, CRYZ, SIGLEC10, JUNB, AARS1,
SALL1, FSCN1, IFNL1, ANG, CD3E, BCAN, LY75, FADD, PLK2, NPTXR, C3AR1, IQGAP1, TNIP1, CCL27, PRKD1, MIRLET7B, GLUL, CCN2, TRH, CRHR2, PNP, TRIM37, CCL4, MT3, IGFBP7,
MRI1, GPBAR1, POU5F1B, SCN2A, ARPP21, KRT15, NRTN, SCAI, LGALS9, BOC
